Organism: Schizosaccharomyces pombe
Source: Gene Ontology annotations
Aspect: cellular component
Evidence codes: EXP inferred from experiment; IBA biological aspect of ancestor; IDA direct assay; IEA electronic annotation; ISO sequence orthology

Genes annotated directly (32):
- ely5: part of, IDA (existence overlaps meiotic cell cycle phase) PMID:20970342; IDA (existence overlaps mitotic cell cycle phase) PMID:20970342; IDA PMID:24637836
- nup132 (nucleoporin, WD repeat Nup132): part of, IDA PMID:15226438; IDA (existence overlaps meiotic cell cycle phase) PMID:20970342; IDA (existence overlaps mitotic cell cycle phase) PMID:20970342; IDA PMID:24637836; 1 more
- nup146 (nucleoporin, WD repeat Nup146): part of, IDA (existence overlaps meiotic cell cycle phase) PMID:20970342; IDA (existence overlaps mitotic cell cycle phase) PMID:20970342; IDA PMID:24637836; IBA
- nup85 (nucleoporin Nup85): part of, IDA PMID:15226438; IDA (existence overlaps meiotic cell cycle phase) PMID:20970342; IDA (existence overlaps mitotic cell cycle phase) PMID:20970342; IDA PMID:24637836; 1 more
- gle1 (nucleoporin Gle1): part of, IDA (existence overlaps meiotic cell cycle phase) PMID:20970342; IDA (existence overlaps mitotic cell cycle phase) PMID:20970342; IEA
- nup155 (nucleoporin, WD repeat Nup155): part of, IDA (existence overlaps meiotic cell cycle phase) PMID:20970342; IDA (existence overlaps mitotic cell cycle phase) PMID:20970342; IDA PMID:24637836; IEA
- nup61 (nucleoporin Nup61): part of, IDA (existence overlaps meiotic cell cycle phase) PMID:20970342; IDA (existence overlaps mitotic cell cycle phase) PMID:20970342; IDA PMID:24637836; IEA; 1 more
- nup37 (nucleoporin): part of, IDA (existence overlaps meiotic cell cycle phase) PMID:20970342; IDA (existence overlaps mitotic cell cycle phase) PMID:20970342; IDA PMID:24637836
- nup124 (nucleoporin Nup124): part of, IDA PMID:10409764; IDA (existence overlaps meiotic cell cycle phase) PMID:20970342; IDA (existence overlaps mitotic cell cycle phase) PMID:20970342; IDA PMID:24637836; 2 more
- sac32: part of, ISO
- mex67 (nucleoporin Mex67): part of, ISO
- nup120 (nucleoporin, WD repeat Nup120): part of, IDA PMID:15226438; IDA (existence overlaps meiotic cell cycle phase) PMID:20970342; IDA (existence overlaps mitotic cell cycle phase) PMID:20970342; IDA PMID:24637836; 2 more
- cut11 (spindle pole body docking protein Cut11): part of, IDA (existence overlaps mitotic interphase) PMID:9763447; IEA
- amo1: part of, IDA PMID:24637836
- nup97: part of, IDA (existence overlaps meiotic cell cycle phase) PMID:20970342; IDA (existence overlaps mitotic cell cycle phase) PMID:20970342; IDA PMID:24637836; IEA; 1 more
- nup60 (nucleoporin Nup60): part of, IDA (existence overlaps meiotic cell cycle phase) PMID:20970342; IDA (existence overlaps mitotic cell cycle phase) PMID:20970342; IDA PMID:24637836; IBA; 1 more
- nup131 (nucleoporin, WD repeat Nup131): part of, IDA PMID:15226438; IDA (existence overlaps meiotic cell cycle phase) PMID:20970342; IDA (existence overlaps mitotic cell cycle phase) PMID:20970342; IDA PMID:24637836; 1 more
- alm1 (nucleoporin Alm1): part of, EXP PMID:28974540; IBA; IEA
- nup40 (nucleoporin Nup40): part of, IDA (existence overlaps meiotic cell cycle phase) PMID:20970342; IDA (existence overlaps mitotic cell cycle phase) PMID:20970342; IDA PMID:24637836; IEA
- nsp1 (nucleoporin Nsp1): part of, IDA PMID:15157890; IDA (existence overlaps meiotic cell cycle phase) PMID:20970342; IDA (existence overlaps mitotic cell cycle phase) PMID:20970342; IDA PMID:24637836; 1 more
- npp106 (nucleoporin Npp106): part of, IDA (existence overlaps meiotic cell cycle phase) PMID:20970342; IDA (existence overlaps mitotic cell cycle phase) PMID:20970342; IDA PMID:24637836; IEA; 1 more
- nup211 (nucleoporin nup211): part of, IDA (existence overlaps meiotic cell cycle phase) PMID:20970342; IDA (existence overlaps mitotic cell cycle phase) PMID:20970342; IDA PMID:24637836; IBA
- nup186 (nucleoporin Nup186): part of, IDA (existence overlaps meiotic cell cycle phase) PMID:20970342; IDA (existence overlaps mitotic cell cycle phase) PMID:20970342; IDA PMID:24637836; IEA
- nup45 (FG-nucleoporin Nup45): part of, IDA (existence overlaps meiotic cell cycle phase) PMID:20970342; IDA (existence overlaps mitotic cell cycle phase) PMID:20970342; IDA PMID:24637836; IEA; 1 more
- seh1 (GATOR2-SEACAT complex WD repeat subunit Seh1): part of, IDA PMID:15226438; IDA (existence overlaps meiotic cell cycle phase) PMID:20970342; IDA (existence overlaps mitotic cell cycle phase) PMID:20970342; IDA PMID:24637836; 1 more
- nup184 (nucleoporin Nup184): part of, IDA (existence overlaps meiotic cell cycle phase) PMID:20970342; IDA (existence overlaps mitotic cell cycle phase) PMID:20970342; IDA PMID:24637836; IEA
- pom34 (nucleoporin Pom34): part of, IDA (existence overlaps meiotic cell cycle phase) PMID:20970342; IDA (existence overlaps mitotic cell cycle phase) PMID:20970342; IDA PMID:24637836
- nup107 (nucleoporin Nup107): part of, IDA PMID:15226438; IDA (existence overlaps meiotic cell cycle phase) PMID:20970342; IDA (existence overlaps mitotic cell cycle phase) PMID:20970342; IDA PMID:24637836; 1 more
- nup44 (FG-nucleoporin Nup44): part of, IDA (existence overlaps meiotic cell cycle phase) PMID:20970342; IDA (existence overlaps mitotic cell cycle phase) PMID:20970342; IDA PMID:24637836; IEA
- pom152 (nucleoporin, transmembrane ring glycoprotein subunit Pom152): part of, IDA (existence overlaps meiotic cell cycle phase) PMID:20970342; IDA (existence overlaps mitotic cell cycle phase) PMID:20970342; IDA PMID:24637836; IEA
- nup189 (nucleoporin Nup98 and Nup96): part of, IDA PMID:12376568; IDA (existence overlaps meiotic cell cycle phase) PMID:20970342; IDA (existence overlaps mitotic cell cycle phase) PMID:20970342; IDA PMID:24637836; 1 more
- nup82 (linker nucleoporin Nup82): part of, IDA (existence overlaps meiotic cell cycle phase) PMID:20970342; IDA (existence overlaps mitotic cell cycle phase) PMID:20970342; IDA PMID:24637836; IBA; 1 more

Genes annotated directly: part of, IEA (5):
- dbp5 (ATP-dependent RNA helicase Dbp5)
- dlc2 (dynein light chain Dlc2)
- kap95
- sec13
- sus1 (SAGA complex deubiquitinating submodule subunit, TREX complex subunit Sus1)

Genes annotated directly: part of, IBA (5):
- los1 (karyopherin exportin-T Los1)
- rae1 (nucleoporin Rae1)
- spi1 (Ran GTPase Spi1)
- hba1 (Ran GTPase-binding protein Hba1)
- sbp1 (Ran GTPase-binding protein Sbp1)

Shown not to apply (1):
- brr6: part of, IDA PMID:22042620

Further genes annotated to more specific terms (3):
- nxt1 (mRNA export receptor Nxt1)
- nxt2
- rsm1 (zinc finger C3HC-type containing RNA export factor Rsm1)

GO term: nuclear pore
A protein complex providing a discrete opening in the nuclear envelope of a eukaryotic cell, where the inner and outer nuclear membranes are joined.
Identifier: GO:0005643
Synonyms: NPC; nuclear pore complex; nucleopore
Parent terms: is a nuclear protein-containing complex; part of nuclear envelope
Child terms with annotated genes: nuclear pore outer ring (9); nuclear pore inner ring (3); nuclear pore linkers (1); nuclear pore central transport channel (6); nuclear pore cytoplasmic filaments (4); nuclear pore nuclear basket (6); nuclear pore transmembrane ring (2)
